Abnormality of the eye
Homo sapiens, DisGeNET, curated associations

UMLS: C4316870
Class: Anatomical Abnormality

Associated genes (7):
- CDH2 (cadherin 2): score 0.30; GENOMICS_ENGLAND; 1 papers
- MAB21L1 (mab-21 like 1): score 0.30; GENOMICS_ENGLAND; 1 papers
- MED13 (mediator complex subunit 13): score 0.30; GENOMICS_ENGLAND; 1 papers
- APC2 (APC regulator of Wnt signaling pathway 2): score 0.30; GENOMICS_ENGLAND; 1 papers
- WDR37 (WD repeat domain 37): score 0.30; GENOMICS_ENGLAND; 1 papers
- FBXW11 (F-box and WD repeat domain containing 11): score 0.30; GENOMICS_ENGLAND; 1 papers
- P4HTM (prolyl 4-hydroxylase, transmembrane): score 0.30; GENOMICS_ENGLAND; 1 papers
